Bidirectional Circling MP:0001395
Mus musculus, Enrichr library MGI Mammalian Phenotype Level 4 2024

Set type: genes associated with a phenotype
Resource: http://www.informatics.jax.org/

Genes (22):
Atp6v1b1, Cdh23, Chd7, Clic5, Espn, Fign, Cycs, Grxcr1, Kcne1, Kcnq1, Lhfpl5, Tbx1, Lmx1a, Myo6, Nr4a3, Pcdh15, Slc26a4, Sobp, Sox2, Tbx10, Ush1g, Zeb1
